Chlamydomonas reinhardtii: curated Gene Ontology annotations (part 2 of 2)
Source: UniProt-GOA
Evidence codes: EXP inferred from experiment; IC inferred by curator; IDA direct assay; IEP expression pattern; IGI genetic interaction; IMP mutant phenotype; IPI physical interaction; ISM sequence model; ISO sequence orthology; ISS sequence or structural similarity; NAS non-traceable author statement; TAS traceable author statement

nucleoside diphosphate kinase activity (molecular function, GO:0004550)
- CHLRE_12g558700v5: enables, ISM

oxidoreductase activity, acting on paired donors, with incorporation or reduction of molecular oxygen (molecular function, GO:0016705)
- BKT (Zeaxanthin 4-ketolase): enables, IDA PMID:22526507; enables, IDA PMID:21398427

oxidoreductase activity, acting on paired donors, with oxidation of a pair of donors resulting in the reduction of molecular oxygen to two molecules of water (molecular function, GO:0016717)
- DES: enables, IDA PMID:16267098
- CHLREDRAFT_32523: enables, IDA PMID:22562471

phenylalanine 4-monooxygenase activity (molecular function, GO:0004505)
- CHLRE_01g029250v5 (Phenylalanine 4-monooxygenase, chloroplastic): enables, ISS

phosphatidylglycerophosphatase activity (molecular function, GO:0008962)
- PGPP1: enables, IDA PMID:25910650

phosphoglycerate kinase activity (molecular function, GO:0004618)
- P41758 (Phosphoglycerate kinase, chloroplastic): enables, ISS

phospholipid-hydroperoxide glutathione peroxidase activity (molecular function, GO:0047066)
- GPX: enables, ISS

protein binding (molecular function, GO:0005515)
- CHLRE_17g703850v5 (Uncharacterized protein): enables, IPI with UniProtKB:A8JF70 PMID:23747306; enables, IPI with UniProtKB:P27766 PMID:23747306; enables, IPI with UniProtKB:Q39578 PMID:23747306
- DRC5: enables, IPI with UniProtKB:A8IHT2, UniProtKB:A8IVX2, UniProtKB:A8JAM0, UniProtKB:A8JB22 PMID:23427265
- DRC7: enables, IPI with UniProtKB:A8HMZ4 PMID:23427265
- BOP5 (Dynein axonemal intermediate chain 4): enables, IPI with UniProtKB:C7A2A8 PMID:19420136
- ODA9 (Dynein, 78 kDa intermediate chain, flagellar outer arm): enables, IPI with UniProtKB:A8IPZ5 PMID:23747306; enables, IPI with UniProtKB:P27766 PMID:23747306
- petA (Cytochrome f): enables, IPI with UniProtKB:Q84V18 PMID:19260761
- D1BLIC: enables, IPI with UniProtKB:Q9SMH5 PMID:12802074
- IFT25: enables, IPI with UniProtKB:A8HN58 PMID:21505417
- ARSA2: enables, IPI with UniProtKB:A8I6P9 PMID:28382961
- CFAP91: enables, IPI with UniProtKB:A8IF44, UniProtKB:A8IRK7 PMID:17967944
- IFT140 (Intraflagellar transport particle protein 140): enables, IPI with UniProtKB:Q68RJ5 PMID:16678098
- ODA6: enables, IPI with UniProtKB:A8IPZ5 PMID:23747306; enables, IPI with UniProtKB:Q39578 PMID:23747306
- DRC1: enables, IPI with UniProtKB:Q7XJ96 PMID:23427265; enables, IPI with UniProtKB:A8HMZ4 PMID:23427265
- CCDC40 (Coiled-coil domain-containing protein 40 homolog): enables, IPI with UniProtKB:A8IQE0 PMID:25395538
- CHLRE_11g467689v5 (plastoquinol--plastocyanin reductase): enables, IPI with UniProtKB:Q84V18 PMID:19260761
- IFT27: enables, IPI with UniProtKB:B8LIX8 PMID:21505417
- CHLRE_16g674515v5: enables, IPI with UniProtKB:C7A2A8 PMID:19420136
- DHC1B: enables, IPI with UniProtKB:Q7XA07 PMID:12802074
- FAP73: enables, IPI with UniProtKB:A8I4E9 PMID:23569216
- IFT81: enables, IPI with UniProtKB:Q68K27 PMID:16678098
- IFT46: enables, IPI with UniProtKB:Q9FPW0 PMID:20435895; enables, IPI with UniProtKB:Q946G4 PMID:20435895; enables, IPI with UniProtKB:Q3Y8L7 PMID:18852297
- GAPA: enables, IPI with UniProtKB:A6Q0K5 PMID:24863370; enables, IPI with UniProtKB:A6Q0K5, UniProtKB:P19824 PMID:12846565; enables, IPI with UniProtKB:A6Q0K5 PMID:12846565
- CCDC39 (Coiled-coil domain-containing protein 39): enables, IPI with UniProtKB:A8IQT2 PMID:25395538
- CP12: enables, IPI with UniProtKB:P19824 PMID:24863370; enables, IPI with UniProtKB:P50362 PMID:24863370; enables, IPI with UniProtKB:P19824, UniProtKB:P50362 PMID:12846565
- ARSA1: enables, IPI with UniProtKB:A8HYJ1 PMID:28382961
- CFAP74: enables, IPI with UniProtKB:A8J6X7 PMID:20421426
- IC97: enables, IPI with UniProtKB:Q5XPS1 PMID:19420136; enables, IPI with UniProtKB:A8J3B6 PMID:19420136
- DAW1: enables, IPI with UniProtKB:A2T2X4 PMID:18852297
- DRC4: enables, IPI with UniProtKB:A8JB22, UniProtKB:P0DL09 PMID:23427265; enables, IPI with UniProtKB:A8HMZ4 PMID:23427265
- TOC34 (Translocase of chloroplast 34 homolog, chloroplastic): enables, IPI with UniProtKB:A8JGB0 PMID:28382961
- DRC11: enables, IPI with UniProtKB:A8HMZ4 PMID:23427265
- dnaaf10: enables, IPI with UniProtKB:D4AHU0 PMID:30428028
- MOT48: enables, IPI with UniProtKB:A8J3F6 PMID:30428028
- PSAF (Photosystem I reaction center subunit III, chloroplastic): enables, IPI with UniProtKB:Q39615 PMID:11752384
- ODA1: enables, IPI with UniProtKB:A8IPZ5 PMID:23747306
- CFAP251: enables, IPI with UniProtKB:A8IF44, UniProtKB:A8IH47 PMID:17967944
- FAP100: enables, IPI with UniProtKB:M1V4Y8 PMID:23569216
- psaA (Photosystem I P700 chlorophyll a apoprotein A1): enables, IPI with UniProtKB:O20031 PMID:11752384; enables, IPI with UniProtKB:Q84V18 PMID:19260761
- Q946G4: enables, IPI with UniProtKB:Q9FPW0 PMID:20435895; enables, IPI with UniProtKB:A2T2X4 PMID:20435895
- PRKA: enables, IPI with UniProtKB:A6Q0K5 PMID:24863370; enables, IPI with UniProtKB:A6Q0K5, UniProtKB:P50362 PMID:12846565
- CHLRE_16g664500v5 (ADP-ribosylation factor-like protein 6): enables, IPI with UniProtKB:A0ABF7PHF7 PMID:25402481
- CFAP54: enables, IPI with UniProtKB:A8J6X7 PMID:20421426
- GSM1 (Homeobox domain-containing protein): enables, IPI with UniProtKB:Q9XEK5 (occurs in nucleus) PMID:18510927
- CFAP61: enables, IPI with UniProtKB:A8IH47, UniProtKB:A8IRK7 PMID:17967944
- Q9XEK5 (Homeobox domain-containing protein): enables, IPI with UniProtKB:A0A098 (occurs in nucleus) PMID:18510927
- CFAP46: enables, IPI with UniProtKB:A8J6X7 PMID:20421426
- ycf3: enables, IPI with UniProtKB:P12154 PMID:11752384; enables, IPI with UniProtKB:Q39615 PMID:11752384
- DRC3: enables, IPI with UniProtKB:A8HMZ4 PMID:23427265
- DRC2: enables, IPI with UniProtKB:Q7XJ96 PMID:23427265; enables, IPI with UniProtKB:A8HMZ4 PMID:23427265
- P05434: enables, IPI with UniProtKB:O12369 PMID:16317001
- STT7 (Serine/threonine-protein kinase stt7, chloroplastic): enables, IPI with UniProtKB:A8J9Y1 PMID:19260761; enables, IPI with UniProtKB:P12154 PMID:19260761; enables, IPI with UniProtKB:P23577 PMID:19260761
- IFT88: enables, IPI with UniProtKB:A2T2X4 PMID:20435895; enables, IPI with UniProtKB:Q946G4 PMID:20435895
- SEC61B (Protein transport protein Sec61 subunit beta): enables, IPI with UniProtKB:A8IXB8 PMID:28382961
- CFAP221: enables, IPI with UniProtKB:A8ICS9 PMID:20421426; enables, IPI with UniProtKB:A8J666 PMID:20421426; enables, IPI with UniProtKB:D4P3R7 PMID:20421426
- psaD (Photosystem I reaction center subunit II, chloroplastic): enables, IPI with UniProtKB:O20031 PMID:11752384; enables, IPI with UniProtKB:P12356 PMID:11752384

protein disulfide isomerase activity (molecular function, GO:0003756)
- PDI (Protein disulfide-isomerase): enables, IDA PMID:23475997

protein folding chaperone (molecular function, GO:0044183)
- BSD2: enables, IDA PMID:25124725

protein homodimerization activity (molecular function, GO:0042803)
- BLD10: enables, IDA PMID:27477386
- PRKA: enables, IDA PMID:12846565
- PR46b: enables, IDA PMID:22581229

protein serine kinase activity (molecular function, GO:0106310)
- PHOT: enables, EXP PMID:24285544; enables, EXP PMID:15695460

protein serine/threonine kinase activity (molecular function, GO:0004674)
- PHOT: enables, IDA PMID:15695460; enables, IDA PMID:24285544
- STT7: enables, IMP PMID:12624266

protein-arginine omega-N asymmetric methyltransferase activity (molecular function, GO:0035242)
- PRMT1: enables, ISS

protein-arginine omega-N monomethyltransferase activity (molecular function, GO:0035241)
- PRMT1: enables, ISS

selenium binding (molecular function, GO:0008430)
- GPX5: enables, IDA PMID:29124185

sulfate transmembrane transporter activity (molecular function, GO:0015116)
- SLT1: enables, IMP PMID:20498339
- SLT2: enables, IMP PMID:20498339
- SULTR2: enables, IMP PMID:20498339

thioredoxin peroxidase activity (molecular function, GO:0008379)
- GPX5: enables, IDA PMID:19690965

thioredoxin-dependent peroxiredoxin activity (molecular function, GO:0140824)
- GPX5: enables, EXP PMID:19690965

translation elongation factor binding (molecular function, GO:0061770)
- PETs: enables, IDA PMID:15548736

tubulin binding (molecular function, GO:0015631)
- IFT81: enables, IDA PMID:23990561

CTP biosynthetic process (biological process, GO:0006241)
- CHLRE_12g558700v5: acts upstream of or within, ISM

DNA recombination (biological process, GO:0006310)
- MOC1: involved in, IMP PMID:28495749

GTP biosynthetic process (biological process, GO:0006183)
- CHLRE_12g558700v5: acts upstream of or within, ISM

Mo-molybdopterin cofactor biosynthetic process (biological process, GO:0006777)
- CHLREDRAFT_109356: involved in, ISS

UTP biosynthetic process (biological process, GO:0006228)
- CHLRE_12g558700v5: acts upstream of or within, ISM

allantoin catabolic process (biological process, GO:0000256)
- EZY3: involved in, IDA PMID:10860551

amino-acid betaine biosynthetic process (biological process, GO:0006578)
- BTA1 (Betaine lipid synthase): involved in, IMP PMID:15701786

arachidonate metabolic process (biological process, GO:0019369)
- GPX: involved in, ISS

axonemal dynein complex assembly (biological process, GO:0070286)
- DRC1: involved in, IMP PMID:29167384
- DAB1: involved in, IMP PMID:22387996
- ODA7: involved in, IMP PMID:19944405
- DRC4: involved in, IMP PMID:23427265
- dnaaf10: involved in, IDA PMID:31116681; involved in, IMP PMID:30428028
- pf13 (Protein kintoun): involved in, IMP PMID:19052621
- DRC2: involved in, IMP PMID:29167384

axoneme assembly (biological process, GO:0035082)
- CFAP20: involved in, IDA PMID:24574454
- IFT46: acts upstream of or within, IMP PMID:17312020
- CFAP74: involved in, IMP PMID:20421426
- CFAP46: involved in, IMP PMID:22573824
- RSP9: involved in, IMP PMID:19200523

blue light signaling pathway (biological process, GO:0009785)
- PHOT: involved in, IDA PMID:15695460; involved in, IDA PMID:24285544

cardiolipin biosynthetic process (biological process, GO:0032049)
- CHLRE_13g604700v5: involved in, IDA PMID:26793177

carotenoid biosynthetic process (biological process, GO:0016117)
- BKT: involved in, IDA PMID:21398427; involved in, IDA PMID:22526507

cell development (biological process, GO:0048468)
- ZYS3: involved in, NAS PMID:10069826

cell division (biological process, GO:0051301)
- SSNA1: involved in, IMP PMID:12640030

cell motility (biological process, GO:0048870)
- FAP73: involved in, IMP PMID:23569216
- FAP100: involved in, IMP PMID:23569216

cellular oxidant detoxification (biological process, GO:0098869)
- GPX5: involved in, IMP PMID:32344528

chloroplast organization (biological process, GO:0009658)
- PGPP1: involved in, ISS

chromosomal 5-methylcytosine DNA demethylation, oxidation pathway (biological process, GO:0141167)
- CMD1: involved in, IDA PMID:31043749

ciliary basal body organization (biological process, GO:0032053)
- BLD10: acts upstream of or within positive effect, IMP PMID:15173189

cilium assembly (biological process, GO:0060271)
- VFL3: involved in, IDA PMID:32375023
- CFAP20: involved in, IMP PMID:24259666
- IFT74: involved in, IMP PMID:23990561
- IFT81: involved in, IMP PMID:23990561
- IFT46: involved in, IMP PMID:20435895
- CFAP221: involved in, ISS

cilium movement (biological process, GO:0003341)
- CFAP91: involved in, IDA PMID:17967944
- FAP73: involved in, IMP PMID:23569216
- ODA7: involved in, IMP PMID:19944405
- CFAP251: involved in, IDA PMID:17967944
- FAP100: involved in, IMP PMID:23569216
- CFAP61: involved in, IDA PMID:17967944
- CFAP53 (Cilia- and flagella-associated protein 53): involved in, ISS
- CFAP70: involved in, IMP PMID:30158508

cilium movement involved in cell motility (biological process, GO:0060294)
- ODA6: involved in, IMP PMID:2137128
- LC7: acts upstream of or within, IMP PMID:17227795
- CHLRE_16g674515v5: involved in, IMP PMID:9843574
- CFAP74: involved in, IMP PMID:20421426
- DHC10: involved in, IGI with UniProtKB:A8JF70 PMID:1825085; involved in, IGI with UniProtKB:Q39604 PMID:1825085; involved in, IMP PMID:10888669
- IDA4: involved in, IGI with UniProtKB:A8JF70 PMID:1825085; involved in, IGI with UniProtKB:Q9MBF8 PMID:1825085; involved in, IMP PMID:1825085
- DRC4: involved in, IMP PMID:27472056
- DHC1: involved in, IGI with UniProtKB:A8JF70 PMID:1825085; involved in, IGI with UniProtKB:Q4AC22 PMID:16236707; involved in, IMP PMID:9247642
- ODA1: involved in, IGI with UniProtKB:Q39604 PMID:1825085; involved in, IGI with UniProtKB:Q9SMH3 PMID:1825085; involved in, IGI with UniProtKB:Q9MBF8 PMID:1825085
- DHC9: involved in, IGI with UniProtKB:Q9SMH3 PMID:16236707; involved in, IGI with UniProtKB:A8JF70 PMID:16236707; involved in, IMP PMID:16236707
- pf13: involved in, IMP PMID:2137128
- CFAP46: involved in, IMP PMID:22573824
- ODA2 (Dynein gamma chain, flagellar outer arm): involved in, IMP PMID:2137128
- RSP9: involved in, IMP PMID:19200523

cilium organization (biological process, GO:0044782)
- IFT46: acts upstream of or within, IMP PMID:17312020
- CFAP61: involved in, ISS

cilium-dependent cell motility (biological process, GO:0060285)
- IFT46: acts upstream of or within, IMP PMID:17312020
- CHLRE_09g416550v5: acts upstream of or within, IMP PMID:17227795
- CHLRE_11g467739v5: acts upstream of or within, IMP PMID:17227795
- Q8LKK4: acts upstream of or within, IMP PMID:17227795
- DRC3: acts upstream of or within, IMP PMID:17227795
- CFAP44: acts upstream of or within, IMP PMID:17227795
- CFAP58: acts upstream of or within, IMP PMID:17227795

cytoskeleton organization (biological process, GO:0007010)
- BLD10: involved in, IMP PMID:15173189

establishment of protein localization to organelle (biological process, GO:0072594)
- CFAP20: involved in, IMP PMID:24259666
- DHC1B: involved in, IMP PMID:12802074

fusion of sperm to egg plasma membrane involved in single fertilization (biological process, GO:0007342)
- HAP2: involved in, IMP PMID:25655701

glycerolipid metabolic process (biological process, GO:0046486)
- PGPP1: involved in, IDA PMID:25910650

inner dynein arm assembly (biological process, GO:0036159)
- CHLRE_16g674515v5: involved in, IMP PMID:9843574
- FAP73: involved in, IMP PMID:23569216
- DHC10: involved in, IMP PMID:1825085; involved in, IMP PMID:10888669
- IDA4: involved in, IMP PMID:1825085; involved in, IMP PMID:16236707
- DHC1: involved in, IMP PMID:9247642; involved in, IMP PMID:1825085
- FAP100: involved in, IMP PMID:23569216
- DHC9: involved in, IMP PMID:16236707

intraciliary anterograde transport (biological process, GO:0035720)
- FLA10: involved in, IMP PMID:17895364

intraciliary transport (biological process, GO:0042073)
- IFT46: involved in, IDA PMID:16527740; involved in, IC PMID:20435895; involved in, IDA PMID:18852297
- DYF13: involved in, IMP PMID:24596149
- DAW1: acts upstream of or within positive effect, IMP PMID:18852297

intraciliary transport involved in cilium assembly (biological process, GO:0035735)
- IFT74: involved in, IMP PMID:23990561
- IFT81: involved in, IMP PMID:23990561

linoleic acid metabolic process (biological process, GO:0043651)
- DES: involved in, IDA PMID:16267098

lipoxygenase pathway (biological process, GO:0019372)
- GPX: involved in, ISS

long-chain fatty acid biosynthetic process (biological process, GO:0042759)
- CHLREDRAFT_32523: involved in, IDA PMID:22562471

microtubule cytoskeleton organization (biological process, GO:0000226)
- SSNA1: involved in, IDA PMID:30250060

microtubule sliding (biological process, GO:0051012)
- IC97: acts upstream of or within, IMP PMID:19420136

molybdate ion transport (biological process, GO:0015689)
- H2ESC0: involved in, IDA PMID:21464289

motile cilium assembly (biological process, GO:0044458)
- D1BLIC: involved in, IMP PMID:16527740
- DHC1B: involved in, IMP PMID:12802074
- KAP: involved in, IMP PMID:16527740
- FLA10: involved in, IMP PMID:17895364; involved in, IMP PMID:16527740
- Q39580: involved in, IMP PMID:12802074
- CHLRE_06g267550v5 (BBSome complex member BBS5 PH domain-containing protein): involved in, IMP PMID:15137946
- RSP9: involved in, IMP PMID:19200523

negative regulation of microtubule depolymerization (biological process, GO:0007026)
- RIB43a: acts upstream of or within, ISM

negative regulation of reductive pentose-phosphate cycle (biological process, GO:0080153)
- CP12: involved in, ISS

nitrate transmembrane transport (biological process, GO:0015706)
- NRT2.2: involved in, IDA PMID:8567664
- NRT2.1: involved in, IDA PMID:8567664

nitrite transport (biological process, GO:0015707)
- NRT2.1: involved in, IDA PMID:8567664

nonphotochemical quenching (biological process, GO:0010196)
- LHCSR3.1 (Light-harvesting complex stress-related protein 3.1, chloroplastic): involved in, IMP PMID:19940928; involved in, IMP PMID:27626383
- LHCSR1: involved in, IMP PMID:29555769; involved in, IMP PMID:30782831
- LHCSR3.2 (Light-harvesting complex stress-related protein 3.2, chloroplastic): involved in, IMP PMID:27626383; involved in, IMP PMID:19940928
- PSBS1 (Photosystem II protein PSBS1): involved in, IMP PMID:27358399; involved in, IMP PMID:27329221
- PSBS2 (Photosystem II protein PSBS2): involved in, IMP PMID:27329221; involved in, IMP PMID:27358399

outer dynein arm assembly (biological process, GO:0036158)
- ODA6: involved in, IMP PMID:2137128
- IFT46: involved in, IMP PMID:18852297
- DAW1: acts upstream of positive effect, IMP PMID:18852297
- ODA1: involved in, IMP PMID:11907279; involved in, IMP PMID:2137128
- pf13: involved in, IMP PMID:2137128
- ODA2: involved in, IMP PMID:2137128

phospholipid dephosphorylation (biological process, GO:0046839)
- PGPP1: involved in, IDA PMID:25910650

photosynthesis (biological process, GO:0015979)
- PGPP1: involved in, ISS

photosynthetic electron transport chain (biological process, GO:0009767)
- PETO: involved in, NAS PMID:10748028

photosystem I assembly (biological process, GO:0048564)
- ycf3: involved in, IDA PMID:11752384

positive regulation of chlorophyll biosynthetic process (biological process, GO:1902326)
- F6LJD1 (Rubisco LSMT substrate-binding domain-containing protein): involved in, IMP PMID:21527423

positive regulation of cilium assembly (biological process, GO:0045724)
- CFAP20: NOT involved in, IDA PMID:24574454

positive regulation of cilium-dependent cell motility (biological process, GO:2000155)
- RSP3: involved in, IDA PMID:24574454
- CFAP20: involved in, IDA PMID:24574454
- ODA7: involved in, IMP PMID:19944405

post-transcriptional regulation of gene expression (biological process, GO:0010608)
- CHLRE_11g467739v5: acts upstream of or within, IDA PMID:24945722

protein autophosphorylation (biological process, GO:0046777)
- PHOT: involved in, IDA PMID:15695460; involved in, IDA PMID:24285544

protein folding (biological process, GO:0006457)
- BSD2: involved in, IDA PMID:25124725

protein insertion into membrane (biological process, GO:0051205)
- HAP2: involved in, IDA PMID:28235200

protein phosphorylation (biological process, GO:0006468)
- PHOT: involved in, IDA PMID:15695460; involved in, IDA PMID:24285544

protein stabilization (biological process, GO:0050821)
- IFT46: involved in, IDA PMID:20435895

protein transport (biological process, GO:0015031)
- IFT46: acts upstream of or within, IMP PMID:17312020

regulation of cell division (biological process, GO:0051302)
- BLD10: acts upstream of or within, IMP PMID:15173189

regulation of cilium assembly (biological process, GO:1902017)
- IFT46: acts upstream of or within, IMP PMID:17312020

regulation of cilium beat frequency (biological process, GO:0003356)
- ODA7: involved in, IMP PMID:19944405

regulation of cilium beat frequency involved in ciliary motility (biological process, GO:0060296)
- CFAP20: involved in, IMP PMID:24259666; involved in, IMP PMID:24574454

regulation of cilium movement (biological process, GO:0003352)
- CHLRE_16g688450v5: involved in, IMP PMID:24094744

regulation of photosynthesis (biological process, GO:0010109)
- CMD1: involved in, IMP PMID:31043749

regulation of protein stability (biological process, GO:0031647)
- IFT46: acts upstream of or within, IMP PMID:17312020

response to high light intensity (biological process, GO:0009644)
- LHCSR3.1: involved in, IMP PMID:19940928; involved in, IMP PMID:27626383
- LHCSR1: involved in, IMP PMID:29555769; involved in, IMP PMID:30782831
- LHCSR3.2: involved in, IMP PMID:27626383; involved in, IMP PMID:19940928

response to light stimulus (biological process, GO:0009416)
- PETs: involved in, IEP PMID:15548736

response to oxidative stress (biological process, GO:0006979)
- GPX: involved in, IDA PMID:11973339

response to photooxidative stress (biological process, GO:0080183)
- GPX5: involved in, IMP PMID:32344528
- LHCSR3.1: involved in, IMP PMID:19940928; involved in, IMP PMID:27626383
- LHCSR1: involved in, IMP PMID:29555769; involved in, IMP PMID:30782831
- LHCSR3.2: involved in, IMP PMID:27626383; involved in, IMP PMID:19940928

ribulose bisphosphate carboxylase complex assembly (biological process, GO:0110102)
- BSD2: involved in, IDA PMID:25124725

tail-anchored membrane protein insertion into ER membrane (biological process, GO:0071816)
- ARSA2: involved in, IDA PMID:28382961
- SEC61B: involved in, IDA PMID:28382961

thylakoid membrane organization (biological process, GO:0010027)
- PGPP1: involved in, ISS

unsaturated fatty acid biosynthetic process (biological process, GO:0006636)
- CHLREDRAFT_32523: involved in, IDA PMID:22562471

unsaturated fatty acid metabolic process (biological process, GO:0033559)
- DES: involved in, IDA PMID:16267098
